cellular response to salt stress (GO:0071472)
Saccharomyces cerevisiae, YeastEnrichr library GO Biological Process 2018

Set type: genes annotated to a Gene Ontology biological process

Genes (14):
- RIM11 (serine/threonine protein kinase RIM11)
- PSR2 (putative phosphatase)
- TTI2 (Tti2p)
- USV1 (Usv1p)
- MCK1 (serine/threonine/tyrosine protein kinase MCK1)
- YGK3 (serine/threonine protein kinase YGK3)
- PSR1 (phosphatase)
- NUP42 (FG-nucleoporin NUP42)
- CTT1 (catalase T)
- FRT1 (Frt1p)
- HOT1 (Hot1p)
- FRT2 (Frt2p)
- MRK1 (putative serine/threonine protein kinase MRK1)
- NRG1 (transcriptional regulator NRG1)
